Transcription factor: DRGX (dorsal root ganglia homeobox)
Species: Homo sapiens
Database: ChEA3 tissue library, upper GI
Content: genes co-expressed with the factor in samples of this tissue

Co-expressed genes (300):
DUTP3, RHOT1P3, SIRPD, OR14C36, PRDX2P1, RTN3P1, AC006994.3, PCDHA3, HSPA8P18, CTD-3105H18.4, RP1-281H8.3, MSH4, CARTPT, KRT18P17, RP11-420J11.1, GCNT1P3, OGFOD1P1, IFIT1B, PCSK2, PENK, OSTN, SLC1A2, GPR68, ZNF155, SYT3,
RP3-422G23.4, FGF1, EPOP, MEGF11, GAL, SLIT1, UBE2QL1, CAMKV, C8orf89, RGS11, HMGN2P17, NOS1, APOC2, FRMD3, PLPP4, AL022067.1, ATG5, RPS8P10, RP11-492D6.3, LRRC18, RP11-983G14.3, MSANTD3, RP4-803A2.1, ODAD4, NRG3,
NDRG4, NPY, ACOT9, ASIC4, TMEM198, PTGR3, TAGLN3, ETV1, ELOVL2, SMPD3, RPL29P3, CENPS, SLC25A4, DEPDC4, ENO2, ASL, HS6ST3, ENC1, SRGAP3, NCOA7, RAB26, UNC13A, GRIA2, HOXD4, RP11-327P2.7,
LRRC4C, SEPTIN5, KIF26A, ZNF501, SLC8A3, CDH12, CPEB4, TBX3, NPM1P37, LRRC8B, CTD-2623N2.3, RHBG, OXSR1, EXOC6, CRMP1, RP11-616K22.1, JPH4, TYR, ZNF596, DOK6, FAM13C, KIF21A, RABGAP1L, CTB-33G10.1, ZNF138,
INO80B-WBP1, PCDH17, CHRNA3, GARNL3, CITED1, GBX2, GRIK1, CRABP1, PTDSS1, FRMD8P1, FAM162B, FAM216B, GRIA4, TPO, KIF5A, BMERB1, ENHO, DNER, RP1-168P16.3, TMEM108, RP11-231P20.6, DPYSL3, MAP1B, CAGE1, SYF2,
CHD5, RPS4XP6, NPM1P9, OTULINL, RP11-734E19.1, WDR12, GNG2, AGAP6, ZC3H10, FNBP1L, SULT1A2, LIN7A, SORCS2, RPL23AP93, RPL7AP14, DBR1, PTPRR, GSDME, KIAA1549, C1orf87, OBSCN-AS1, RP11-341D18.2, AC068533.7, TTL, MATCAP2,
RPL32P33, MED16, SCN11A, NRG2, JAZF1, SOCS6, RP4-612B15.2, COMTD1, MSL3, CDS1, KRR1, GCM1, SLC38A3, TSPYL5, INPP5E, SENP8, DACT1, STARD3NL, TPST1, PTPMT1, LRRC34, PPP4R3B, CFAP299, GRK3, GABRR1,
VIP, RP11-925D8.1, RGS13, VPS41, MRPS31P4, RP11-483G21.3, KIAA1191, AGPS, CCDC191, CCDC146, UQCC3, SH3GL1P3, IGSF10, DOC2GP, OR7E29P, ACADM, SCHIP1, DAGLA, DDX55P1, PHOX2B, DRD1, AP5M1, SERPINI2, MAPK8IP1, AURKAP1,
SRBD1, NCDN, MAB21L1, RHPN1, TRPV2, TRNT1, HIVEP3, VPS28, LIN28B, PRKAA1, FHAD1, RP11-339B21.8, CCDC136, ALG13, SHISAL2B, LRRN2, AL356289.1, HK1, AADAT, NHLRC4, SYN2, RP11-302I18.1, TTLL1, CCDC39, RP11-229M1.2,
ARL11, SRSF11, SYT9, FBXL4, RP11-483K5.2, SPEF2, ZBTB24, CHGB, INSM1, NAP1L3, SHTN1, PEX7, CFAP263, RTL5, ALMS1P1, MAN1A2, DPF3, DORIP1, LINC00933, HMGB1P3, DCDC1, MAP2, LONRF2, PDSS2, GCKR,
GLRA3, GTPBP8, XRCC4, DNAI3, RAB8B, MSI2, PMS2P6, KCTD13, AP3M2, TRMT9B, CHCHD6, MICU2, FOXH1, NCAM1, CFAP92, CDH2, CFAP53, KCNK2, RIIAD1, NACAP5, PDCD2L, CTD-3193K9.1, BLK, ZNF852, PDLIM5,
SH3RF3, IQSEC3, MAP3K4, PPP1R3F, PROCA1, SLC35G2, PRPH, VWA3B, RP11-1072C15.1, NME1, ZNF815P, METRN, CFAP45, RTN3, ZNF853, TCTA, GTPBP1, BEND2, FSCN3, CCDC181, PLIN5, KIF1B, KIAA2012, SPAG16, CEP290
